Organism: Homo sapiens
Source: miEAA, GO Annotations indirect mature

microRNAs (74):
- hsa-miR-1-3p
- hsa-miR-124-3p
- hsa-miR-1304-5p
- hsa-miR-137-3p
- hsa-miR-141-3p
- hsa-miR-142-5p
- hsa-miR-145-5p
- hsa-miR-148a-3p
- hsa-miR-153-3p
- hsa-miR-153-5p
- hsa-miR-1587
- hsa-miR-1827
- hsa-miR-18a-5p
- hsa-miR-192-5p
- hsa-miR-193a-3p
- hsa-miR-199a-5p
- hsa-miR-200a-3p
- hsa-miR-21-5p
- hsa-miR-215-5p
- hsa-miR-23a-5p
- hsa-miR-23b-5p
- hsa-miR-26b-5p
- hsa-miR-29b-3p
- hsa-miR-3147
- hsa-miR-335-5p
- hsa-miR-34b-3p
- hsa-miR-34c-5p
- hsa-miR-3620-5p
- hsa-miR-3661
- hsa-miR-3679-3p
- hsa-miR-3690
- hsa-miR-375-3p
- hsa-miR-378a-3p
- hsa-miR-378b
- hsa-miR-378c
- hsa-miR-378d
- hsa-miR-378e
- hsa-miR-378f
- hsa-miR-378h
- hsa-miR-378i
- hsa-miR-3925-3p
- hsa-miR-422a
- hsa-miR-4269
- hsa-miR-4446-5p
- hsa-miR-4492
- hsa-miR-4498
- hsa-miR-4645-5p
- hsa-miR-4656
- hsa-miR-4673
- hsa-miR-4674
- hsa-miR-4675
- hsa-miR-4741
- hsa-miR-4802-3p
- hsa-miR-490-5p
- hsa-miR-494-3p
- hsa-miR-5001-5p
- hsa-miR-5009-5p
- hsa-miR-5088-3p
- hsa-miR-510-3p
- hsa-miR-515-5p
- hsa-miR-519e-5p
- hsa-miR-619-3p
- hsa-miR-631
- hsa-miR-6715b-5p
- hsa-miR-6765-5p
- hsa-miR-6826-3p
- hsa-miR-6829-5p
- hsa-miR-6832-3p
- hsa-miR-7-5p
- hsa-miR-762
- hsa-miR-766-3p
- hsa-miR-8055
- hsa-miR-8058
- hsa-miR-942-3p

microRNA set: dopamine biosynthetic process (GO:0042416)
